Disease: autosomal recessive intellectual developmental disorder 81
Species: Rattus norvegicus
Database: Rat Genome Database disease ontology annotations
Description: An autosomal recessive intellectual developmental disorder that is characterized by a variable neurobehavioral and neuromuscular phenotype and that has material basis in homozygous or compound heterozygous mutation in the ASCC3 gene on chromosome 6q16.3.
Identifier: DOID:0061386
Synonyms: ASCC3-associated disorder; MRT81
Parent terms: is a autosomal recessive intellectual developmental disorder
Evidence codes: ISO sequence orthology

Genes annotated directly (1):
- Ascc3 (activating signal cointegrator 1 complex subunit 3): ISO from OMIM; ISO from ClinVar PMID:25741868
